# D-serine catabolic process

Organism: Rattus norvegicus
Source: Gene Ontology annotations
Aspect: biological process
Evidence codes: IBA biological aspect of ancestor; IEA electronic annotation; ISO sequence orthology

The chemical reactions and pathways resulting in the breakdown of D-serine.

Genes annotated directly (1):
- Dao (D-amino-acid oxidase): involved in, IBA; IEA; ISO

Identifier: GO:0036088
Synonyms: D-serine breakdown; D-serine catabolism; D-serine degradation
Parent terms: is a D-amino acid catabolic process
